# host-mediated activation of viral genome replication

Organism: Sus scrofa
Source: Gene Ontology annotations
Aspect: biological process
Evidence codes: IEA electronic annotation

A process in which a host organism initiates, promotes, or enhances the normal execution of viral genome replication.

Genes annotated directly: involved in, IEA (7):
- EEF1A1 (eukaryotic translation elongation factor 1 alpha 1)
- HSPA8 (heat shock protein family A (Hsp70) member 8)
- PIK3C3 (phosphatidylinositol 3-kinase catalytic subunit type 3)
- PPIB (peptidylprolyl isomerase B)
- STOM (stomatin)
- TBC1D20 (TBC1 domain family member 20)
- YTHDC2 (YTH N6-methyladenosine RNA binding protein C2)

Identifier: GO:0044829
Synonyms: positive regulation by host of viral genome replication
Parent terms: is a host-mediated activation of viral process; is a host-mediated perturbation of viral genome replication
